Organism: Homo sapiens
Source: Enrichr library Jensen TISSUES
Set type: genes or proteins expressed in a tissue or cell type
Resource: http://tissues.jensenlab.org/

Genes (14):
GTF3C5, TP53TG5, HSA-MIR-296-3P, HSA-MIR-7-1-3P, HSA-MIR-5195-3P, TP53, CASP3, MMP2, MGMT, HSA-MIR-767-3P, DIABLO, AKT1, CDKN1A, CASP9

Gene list: T-98G_cell
